Compound: Artemether
Species: Homo sapiens
Database: DSigDB
Evidence: PubChem bioassay activity

Targets (1):
- TDP1 (tyrosyl-DNA phosphodiesterase 1): Potency 1.4963 uM; Potency 2.6609 uM
